Organism: Homo sapiens
Source: miEAA, miRTarBase mature

microRNAs (22):
hsa-miR-760, hsa-miR-6749-3p, hsa-miR-4726-3p, hsa-miR-6892-3p, hsa-miR-218-5p, hsa-miR-4429, hsa-miR-6780a-3p, hsa-miR-2276-5p, hsa-miR-1247-5p, hsa-miR-320c, hsa-miR-320b, hsa-miR-7111-3p, hsa-miR-16-5p, hsa-miR-6881-3p, hsa-miR-155-5p, hsa-miR-1203, hsa-miR-4469, hsa-miR-320d, hsa-miR-4326, hsa-miR-361-3p, hsa-miR-320a-3p, hsa-miR-642a-5p

microRNA set: EIF2B5
